# cellular response to glucose stimulus

Organism: Aspergillus nidulans FGSC A4
Source: Gene Ontology annotations
Aspect: biological process
Evidence codes: IBA biological aspect of ancestor; IEA electronic annotation; IMP mutant phenotype

Any process that results in a change in state or activity of a cell (in terms of movement, secretion, enzyme production, gene expression, etc.) as a result of a glucose stimulus.

Genes annotated directly (3):
- ANIA_03223 (6-phosphofructo-1-kinase): involved in, IEA
- ANIA_04062 (uncharacterized protein): involved in, IBA
- lreA (GATA transcription factor LreA): acts upstream of or within, IMP PMID:20816830

Further genes annotated to more specific terms (4):
ANIA_00813, ANIA_10891, capA, pkaA

Identifier: GO:0071333
Parent terms: is a intracellular glucose homeostasis; is a response to glucose; is a cellular response to hexose stimulus
Child terms with annotated genes: glucose mediated signaling pathway (4)
